Organism: Drosophila melanogaster
Source: Gene Ontology annotations
Aspect: biological process
Evidence codes: HGI high-throughput genetic interaction; IEA electronic annotation; IMP mutant phenotype

Genes annotated directly (11):
- Csk (C-terminal Src kinase): involved in, IEA
- Magi (magi): involved in, IMP PMID:25725070
- Src42A (Src oncogene at 42A): involved in, IMP PMID:18305002; IEA
- Traf4 (TNF-receptor-associated factor 4): involved in, IMP PMID:21986496
- crb (crumbs): involved in, IMP PMID:14631116; IMP PMID:26644515
- baz (bazooka): involved in, HGI with baz, CG10702 PMID:20368978
- awd (abnormal wing discs): involved in, IMP PMID:19581292
- alpha-Cat (alpha Catenin): involved in, IMP PMID:22266901; IMP PMID:23417122
- aPKC (atypical protein kinase C): involved in, IMP PMID:17488624
- Src64B (Src oncogene at 64B): involved in, IMP PMID:18305002; IEA
- Patj (patj): involved in, IMP PMID:16518799; IMP PMID:22791898

Further genes annotated to more specific terms (21):
- shi (shibire)
- Klf15 (Kruppel-like factor 15)
- scramb1 (scramblase 1)
- sdt (stardust)
- Tbcd (Tubulin-binding cofactor D)
- PDZ-GEF (PDZ domain-containing guanine nucleotide exchange factor)
- shg (shotgun)
- par-6 (par-6)
- cno (canoe)
- kst (karst)
- cindr (CIN85 and CD2AP related)
- Rap1 (Rap1 GTPase)
- sns (sticks and stones)
- Rho1 (Rho1)
- kirre (kin of irre)
- pyd (polychaetoid)
- scrib (scribble)
- arm (armadillo)
- Amph (Amphiphysin)
- p120ctn (p120 catenin)
- Rab11 (Rab11)

GO term: adherens junction organization
A process that is carried out at the cellular level which results in the assembly, arrangement of constituent parts, or disassembly of an adherens junction. An adherens junction is a cell-cell junction composed of the epithelial cadherin-catenin complex at which the cytoplasmic face of the plasma membrane is attached to actin filaments.
Identifier: GO:0034332
Synonyms: adherens junction organisation
Parent terms: is a cell-cell junction organization
Child terms with annotated genes: adherens junction assembly (21); adherens junction maintenance (8)
